regulation of brassinosteroid biosynthetic process
Arabidopsis thaliana, Gene Ontology annotations

Any process that modulates the frequency, rate or extent of the chemical reactions and pathways resulting in the formation of brassinosteroids.

Identifier: GO:0010422
Parent terms: is a regulation of steroid hormone biosynthetic process
Regulates: regulates brassinosteroid biosynthetic process
Child terms with annotated genes: negative regulation of brassinosteroid biosynthetic process (1); positive regulation of brassinosteroid biosynthetic process (1)
Aspect: biological process
Evidence codes: IMP mutant phenotype

Genes annotated directly (2):
- BEN1 (NAD(P)-binding Rossmann-fold superfamily protein): acts upstream of or within, IMP PMID:17521414
- BIA1 (HXXXD-type acyl-transferase family protein): involved in, IMP PMID:22544867; IMP PMID:22956280

Further genes annotated to more specific terms (2):
- BKI1 (BRI1 kinase inhibitor 1)
- CES (basic helix-loop-helix (bHLH) DNA-binding superfamily protein)
